Cerulean cataract
Homo sapiens, Enrichr library Rare Diseases AutoRIF ARCHS4 Predictions

Set type: genes associated with a disease
Resource: https://amp.pharm.mssm.edu/geneshot/

Genes (200):
CDK18, MMP19, TMEM37, PXDC1, SQOR, KIR2DL1, MSC, SLC26A11, NR3C2, SPSB1, KCNN4, CCL3L3, FOLR2, NFE2L1, TMEM51, MRPL23, HMGN1P24, SLAMF7, C1QA, TNFSF9, APOL2, NPC2, TTR, ZNF571, BCL3,
PKD2L1, PROC, RASL11A, TPRA1, TM4SF4, ABHD12, PDGFB, AIFM2, SLC66A2, TSPAN33, GCG, NFKB2, IL27, CFC1, KIFC3, GADD45G, TICAM1, FCAMR, TECRL, SIGLEC1, SDS, KMO, SLC16A3, F10, SHB,
NR0B2, RNASE1, TPCN1, HMOX1, CD163, EHD4, TJP2, ACP5, COL4A3, SEMA6B, RPL27AP, CTD-2192J16.22, SEMA4A, ERMARD, AMBP, CTSZ, RNF128, LILRB4, SQSTM1, TXNDC11, SRC, IGLL5, AMPD3, MMP9, CTSA,
MMP21, SLC22A3, NINJ1, RASGEF1C, TNIP1, C1QC, TBX21, KIAA2013, ADORA2A, UBA52P6, OSGIN1, AGT, BAX, SDF4, TMEM214, TMEM176A, SELENOP, SPHK1, FTL, WFS1, IL1RN, CTD-2375G15.1, NOMO2, TREM2, CD63,
TRIM47, HSD17B14, NEBL, CH507-152C13.3, C2, LILRB5, RP4-583P15.15, NAA20, EPOP, NECTIN2, ZC3H12A, RAB7B, BCAP31, PSEN2, MAOB, HSPB7, UCN3, UMPS, WI2-1896O14.1, NUCB1, ABCD1, RASSF4, ACP2, GAA, FCGRT,
TMEM176B, PEPD, SLCO2B1, MLXIPL, PARP15, RP11-173E2.1, IER3, GPX3, SCNN1B, LGMN, IL10, SEMA4G, NEURL3, CD68, DUSP5, RAB29, LAMP1, FLVCR2, PKP2, CCL3L1, SLC4A11, PLAUR, AC090498.1, NR1H3, COL8A2,
PMP22, IFNLR1, CYSTM1, CH17-8C20.5, ADAP2, NFKBIE, MST1, PCK2, SLC15A3, RNPEPL1, EHD1, SPR, STAB1, TOM1, HPR, ARHGAP31, AGFG2, ACO2, SEPHS2, CPTP, NIPAL4, CD40, CCL3, ELL2, ARHGEF10L,
CTSD, PNKD, ZGPAT, VSIG4, FUCA1, ITGB7, NPAS2, NEU4, GC, CPE, GM2A, MAFB, ZNF585A, TRIP10, PDZK1, ICAM1, PLN, RELB, ALDH4A1, UNC93B1, CTSB, CDKN1A, GRN, TMBIM1, DPP4
